Organism: Rattus norvegicus
Source: Gene Ontology annotations
Aspect: cellular component
Evidence codes: IBA biological aspect of ancestor; IDA direct assay; IEA electronic annotation; ISO sequence orthology

Genes annotated directly (4):
- Pold2: part of, IDA PMID:10541966; IBA; IEA; ISO
- Pold4: part of, IBA; IEA; ISO
- Pold1: part of, IDA PMID:10541966; IBA; IEA; ISO
- Pold3: part of, IEA; IBA; ISO

GO term: delta DNA polymerase complex
A multimeric DNA polymerase enzyme complex which differs in composition amongst species; in humans it is a heterotetramer of four subunits of approximately 125, 50, 68 and 12kDa, while in S. cerevisiae, it has three different subunits which form a heterotrimer, and the active enzyme is a dimer of this heterotrimer. Functions in DNA replication, mismatch repair and excision repair.
Identifier: GO:0043625
Synonyms: delta-DNA polymerase complex
Parent terms: is a DNA polymerase complex; is a nuclear protein-containing complex; part of nuclear replisome
